Organism: Homo sapiens
Source: Enrichr library DisGeNET
Set type: genes associated with a disease
Resource: https://www.disgenet.org

Genes (10):
- BRD4 (bromodomain containing 4)
- CAP1 (cyclase associated actin cytoskeleton regulatory protein 1)
- CTAA1 (cataract, anterior polar 1)
- DCTN1 (dynactin subunit 1)
- HACD1 (3-hydroxyacyl-CoA dehydratase 1)
- LNPEP (leucyl and cystinyl aminopeptidase)
- SERPINB6 (serpin family B member 6)
- SLC11A2 (solute carrier family 11 member 2)
- SLC36A1 (solute carrier family 36 member 1)
- SORBS1 (sorbin and SH3 domain containing 1)

Set: Perry Syndrome
